Organism: Drosophila melanogaster
Source: Gene Ontology annotations
Aspect: molecular function
Evidence codes: IBA biological aspect of ancestor; IDA direct assay; IMP mutant phenotype

Genes annotated directly (5):
- Nab2 (Nuclear polyadenosine RNA-binding 2): enables, IDA PMID:28793261
- Slbp (Stem-loop binding protein): enables, IMP PMID:15260483
- pum (pumilio): enables, IDA PMID:31863588
- eRF1 (eukaryotic translation release factor 1): enables, IBA
- Mov10 (Mov10 RISC complex RNA helicase): enables, IDA (has input dpp) PMID:33693718

Further genes annotated to more specific terms (94):
- mir-1 (mir-1 stem loop)
- mir-10 (mir-10 stem loop)
- mir-1000 (mir-1000 stem loop)
- mir-1010 (mir-1010 stem loop)
- mir-1011 (mir-1011 stem loop)
- mir-1014 (mir-1014 stem loop)
- mir-1017 (mir-1017 stem loop)
- mir-10404-1 (mir-10404-1 stem loop)
- mir-10404-2 (mir-10404-2 stem loop)
- mir-10404-3 (mir-10404-3 stem loop)
- mir-10404-4 (mir-10404-4 stem loop)
- mir-10404-5 (mir-10404-5 stem loop)
- mir-11 (mir-11 stem loop)
- mir-12 (mir-12 stem loop)
- mir-124 (mir-124 stem loop)
- mir-125 (mir-125 stem loop)
- mir-133 (mir-133 stem loop)
- mir-137 (mir-137 stem loop)
- mir-13a (mir-13a stem loop)
- mir-13b-1 (mir-13b-1 stem loop)
- mir-13b-2 (mir-13b-2 stem loop)
- mir-14 (mir-14 stem loop)
- mir-184 (mir-184 stem loop)
- mir-190 (mir-190 stem loop)
- mir-210 (mir-210 stem loop)
- mir-219 (mir-219 stem loop)
- mir-252 (mir-252 stem loop)
- mir-263b (mir-263b stem loop)
- mir-274 (mir-274 stem loop)
- mir-275 (mir-275 stem loop)
- mir-276a (mir-276a stem loop)
- mir-276b (mir-276b stem loop)
- mir-277 (mir-277 stem loop)
- mir-278 (mir-278 stem loop)
- mir-279 (mir-279 stem loop)
- mir-282 (mir-282 stem loop)
- mir-283 (mir-283 stem loop)
- mir-285 (mir-285 stem loop)
- mir-286 (mir-286 stem loop)
- mir-287 (mir-287 stem loop)
- mir-289 (mir-289 stem loop)
- mir-2a-1 (mir-2a-1 stem loop)
- mir-2a-2 (mir-2a-2 stem loop)
- mir-2b-1 (mir-2b-1 stem loop)
- mir-2b-2 (mir-2b-2 stem loop)
- mir-2c (mir-2c stem loop)
- mir-304 (mir-304 stem loop)
- mir-305 (mir-305 stem loop)
- mir-306 (mir-306 stem loop)
- mir-307a (mir-307a stem loop)
- mir-308 (mir-308 stem loop)
- mir-309 (mir-309 stem loop)
- mir-310 (mir-310 stem loop)
- mir-311 (mir-311 stem loop)
- mir-312 (mir-312 stem loop)
- mir-313 (mir-313 stem loop)
- mir-314 (mir-314 stem loop)
- mir-315 (mir-315 stem loop)
- mir-317 (mir-317 stem loop)
- mir-31a (mir-31a stem loop)
- mir-34 (mir-34 stem loop)
- mir-375 (mir-375 stem loop)
- mir-4 (mir-4 stem loop)
- mir-5 (mir-5 stem loop)
- mir-6-1 (mir-6-1 stem loop)
- mir-6-2 (mir-6-2 stem loop)
- mir-6-3 (mir-6-3 stem loop)
- mir-7 (mir-7 stem loop)
- mir-79 (mir-79 stem loop)
- mir-8 (mir-8 stem loop)
- mir-87 (mir-87 stem loop)
- mir-92a (mir-92a stem loop)
- mir-92b (mir-92b stem loop)
- mir-932 (mir-932 stem loop)
- mir-958 (mir-958 stem loop)
- mir-959 (mir-959 stem loop)
- mir-960 (mir-960 stem loop)
- mir-961 (mir-961 stem loop)
- mir-962 (mir-962 stem loop)
- mir-964 (mir-964 stem loop)
- mir-965 (mir-965 stem loop)
- mir-969 (mir-969 stem loop)
- mir-980 (mir-980 stem loop)
- mir-981 (mir-981 stem loop)
- mir-996 (mir-996 stem loop)
- mir-998 (mir-998 stem loop)
- mir-9a (mir-9a stem loop)
- mir-9b (mir-9b stem loop)
- mir-9c (mir-9c stem loop)
- mir-ban (bantam)
- mir-bft (bereft)
- mir-iab-4 (mir-iab-4 stem loop)
- mir-iab-8 (mir-iab-8 stem loop)
- mir-let7 (let-7)

GO term: sequence-specific mRNA binding
Binding to messenger RNA (mRNA) of a specific nucleotide composition or a specific sequence motif.
Identifier: GO:1990825
Parent terms: is a mRNA binding
Child terms with annotated genes: mRNA base-pairing post-transcriptional repressor activity (94)
